UACC257
Homo sapiens, Harmonizome dataset BioGPS Cell Line Gene Expression Profiles

Set type: cell line
Association: gene-cell line associations by differential expression of gene across cell lines
Measurement: gene expression by microarray

High expression (679):
BEST1, APOL5, RBM19, CA14, NPL, CAPN3, DNASE2B, CYP7B1, LDB3, AMDHD2, KIF17, PSEN2, DCT, TYRP1, CCL18, SLC22A1, CST2, GPR19, NLK, PDE3A, PYCARD, EDNRB, WFDC1, MYEF2, PPT2,
CD200, RENBP, PLEKHO2, ISG20, ZC3H13, ZNF749, CDK5R1, MIA, MRPL44, BHLHE41, PMEL, RGS12, CDC16, HERC2, MINAR1, APOE, TRAK2, KCTD15, IFT81, PRKD3, SLC7A1, UBL3, NBL1, BRAP, PTP4A1,
AP1S2, RPS6KA5, HEXA, ZFYVE16, BIRC7, FRMD4B, ATP6V1D, ASB9, FXYD3, TDRD3, TESK2, ROPN1B, C21orf91, PLA1A, PNPLA3, DLL3, TTC39A, PKNOX2, THBS2, RAB38, SCUBE3, GLB1L, CEACAM1, EYA3, RGS1,
ATP8A2, OLIG2, APOC2, CSF2RA, HRK, HERC2P3, GPR143, LYST, ACSBG1, KCNQ3, CAMK1G, BCAN, RDH8, HTR2B, SPRYD7, ARSA, QPCT, MYO1D, NARS2, SDCBP, PKLR, STX7, ST3GAL6, OARD1, ERP29,
SS18L1, CD63, MCOLN1, TRIB2, CNPY2, SLC24A1, RCAN1, SHFL, CDK2, GLRX2, CYP27A1, HADHB, STX3, MFN2, ARMCX5, CHAC1, RNF19A, GREB1, CLCN7, DUSP10, SLC7A8, MAP4K3, FNDC3A, TMBIM4, SLC11A2,
RAB27A, RAB17, PLEKHB1, CSPG4, RFPL2, BCL2A1, RGL1, PDE3B, PHACTR1, GAS7, TMEM140, GAPDHS, H2BC11, CITED1, SLC27A3, EDA2R, SIRAL2, NELL1, GMPR, ASPA, MLANA, ST6GALNAC2, RLBP1, TRPV2, MMP8,
EGR3, ACP5, P2RX7, SERPINF1, PAX3, RIMS2, RAMP2, PLEKHA4, NCK2, ITPKB, MYOD1, TMEM268, VPS11, AASDHPPT, RASGRF1, PRR4, SIRPA, PSMD6, TNFRSF14, GPM6B, CPQ, PRKAB2, ARHGEF2, DUSP4, TMED3,
CD320, FEM1B, MCF2L, IVNS1ABP, PWP1, NRP2, TMX4, PACSIN2, LYSET, PPT1, RYBP, APOLD1, MAD2L1BP, CRHR2, GBA1LP, PLK3, SORT1, THOC7, ZNF593, HIBCH, ACOT7, PIK3R3, TBC1D4, SNX10, PEBP1,
SLC31A1, WIPF1, FMOD, WASHC4, ATP6V1C1, CD300C, CGGBP1, CPEB1, IL1RAP, ANKS1A, MYH10, DIAPH2, SCUBE2, CDH19, DCLK1, GPR4, GDAP1, RXRG, SHROOM2, PPP1R12B, GAL3ST4, NCALD, FCER1G, CTSK, SULT1C2,
S100B, LSAMP, RAP1GAP, ITGA7, TEX41, FCGR2B, PSCA, OCA2, CARD14, GIT2, COL15A1, KCNN2, APOC1, HSPB2, CLDN14, SLC35E2A, LGI2, PZP, TMEM255A, SLC67A1-AS, MPZ, TAOK3, CLEC11A, WSB2, ACSL3,
ARMC9, KCNJ13, H1-4, WDR46, SAMM50, PGAP6, SLC3A2, MCC, MITF, MDM2, TMC6, TNNT3, ALG5, PEX10, GK3, FBXO7, LY96, RHOQ, RPP25, TIMP2, COMP, EIF2S2, PYGB, YRDC, SPSB1,
RB1, ANKRD28, MACIR, INPP4B, POLR3B, TFAP2A, DVL2, ZEB2, TRIB3, COPS8, ELF1, AEN, WARS1, ADGRG1, PPM1H, ZNF106, SLC19A2, LRPAP1, PRKAR1A, COX7A2, PPP1CC, MYO10, USP48, DDX25, PLCL1,
TIGAR, CAPG, NSG1, MTSS1, TYR, PTPRZ1, FCGR2A, PLXNC1, ARRB1, MX2, PI15, ADAM23, RTP4, NCF4, FARP2, RCBTB2, ZNF446, STAT5A, RNF144A, AEBP1, MAGEC1, ZNF536, SEMA6A, TMEM176B, TSPAN7,
DNASE1L3, SLC45A2, GPR137B, SSX1, MINDY2, ELAVL4, MYO5A, PLEKHA5, HSP90B1, HEY1, DERA, BECN1, ATM, NHERF4, SOX13, CDS2, AIRE, MAD1L1, TIMP3, SGCD, SRSF8, RNF13, PIGH, DMXL2, GPRC5B,
BTN2A2, ZFAND6, OGFOD3, ATP6AP1, PARVB, HHAT, OR52A1, GJB1, ALDH9A1, MBP, RAB20, DDIT3, ATP6V0A1, TXLNA, WASF3, RANBP10, CRYL1, PPP1R15A, ZZZ3, PIR, NPAT, UBA52, WNT8B, ZNF331, TNS1,
POLR3C, ASAH1, CCNH, ATP6V0B, TFPT, H2AC6, RGS20, SLC25A13, MICAL1, KCNAB1, GHR, CYTL1, CBX8, HCG4, EPHA4, CDH1, A2M, ATP10B, COLGALT2, HHEX, LOC283683, SOX5, PMP2, MLEC, SYT5,
RPAIN, ADCY1, POLR2E, SPTBN1, MOSPD2, PEPD, PLSCR1, BCHE, CYTH3, GRIN2C, WDR91, HPS4, BAMBI, FBXL4, MTRR, PIK3CD, SLC25A11, WIPI1, TTC17, NAB2, BNC2, YIPF1, PLP1, NEDD4L, ETV5,
LIMK2, SPART, MEX3C, ABCA5, NAXD, HRH2, CERT1, TRAF3IP2, C5orf22, MTO1, TPT1, KCNAB2, NIPA2, H4C11, RDX, ZNF706, COMT, VSIG4, CPPED1, ITGB3, LRRC8D, FAM222B, SNCA, ETNPPL, SSR4,
ZNF8, ATP10A, SH3TC1, FCMR, APOBEC3F, ITIH2, DAAM2, ITGA10, CPN1, APOD, FXYD6, BCAS3, SSX3, CHST11, MCOLN3, LINC00339, ZNF280A, ETV4, SYNGR1, LONRF3, CCT2, ZNF410, TMEM230, METTL9, MCAM,
TWF1, MXI1, SZT2, STX12, ST3GAL5, MICAL3, CCNG1, AK2, ABCG4, EMC7, EXOSC4, AKT3, DCLRE1C, B3GAT3, ST3GAL4, PTPN11, CIDEC, COX6A1, GNPTAB, CTH, CTSH, CCND1, POLR3F, INPP5F, GYG2,
NNT, LDLRAP1, SRGAP2, PELI2, IFI16, MAGEL2, GALE, ZNF813, CREBL2, ATP6V1H, CNIH3, WDR26, NDUFS1, TOR1AIP1, GYPC, GDPD2, RETSAT, SUCLG2, PPP4R2, EMP1, TMEM59, FDX1, ARL6IP5, CYB5R1, NIT2,
KAZN, MREG, NHEJ1, PPP4R4, PLEKHF1, SLAMF7, MBTPS2, IRF4, GNG7, FES, FNTB, COL5A3, ENTPD1, ELOVL2, LPAR6, ENOX1, LPAR3, SLC16A6, SLC46A3, MYH14, BATF, CST4, ADAM22, SLC35F6, C11orf71,
VAT1, STAM, SPRY1, RAB7A, SETBP1, VGF, PTPRG, PRKAG1, NFYC, SOCS6, ATP6V1E1, GALNT3, ARPC1B, ATP1A1, BSG, TBC1D16, BIN3, PRAME, ADPRM, IDH3G, GMEB1, KLF12, ENOX2, RALB, EIF1,
DUSP6, MED8, GCDH, YJU2B, ADAM10, BCL2L13, LMBRD1, LILRA5, HSPA2, ALDH2, TRIB1, ALG6, PANK2, CNP, ARG1, SENP6, UPP1, GSTO1, FAH, RAB5C, GK, ATP2A2, RNF19B, ECM1, SLC43A3,
PPP2R5A, PDE8A, EPS8, RAB5B, SLC1A4, POMP, RTF2, ENTPD6, ARNT2, MTHFS, ILRUN, LINS1, SECISBP2L, ZNF322P1, ADCY2, CHRNA3, R3HCC1L, XPO4, TMCC2, CASP1, HLX, SERPINA3, H3C10, DYNC1I1, CTSG,
MAN2C1, NR4A3, SOX10, RASGRP3, CA8, KRT31, ASB7, LZTS1, TBX2, SASH1, BCKDHB, ST7, LUZP1, RRN3P1, SKIC8, TMEM177, SLC26A4, PEX19, HS1BP3, TPP2, ASGR2, KIAA0930, SPRY2, NDUFB1, S100A1,
DZIP1, GDF15, HAS2, TRIM62, LOC646934, YBX1, TMEM147, FAHD2A, MAP3K12, TGFBRAP1, SEMA4A, QDPR, RPL21, HNMT, PDE6D, ITFG2, TADA2A, PLEKHF2, DET1, DDI2, KIN, PARK7, EXTL1, ATP6V0C, MMUT,
SLC23A2, AP3D1, PIGT, ILKAP

Low expression (678):
DDX50, SETD1B, ANKLE2, NPC1L1, GOLGA3, LNPEP, AACS, SIGLEC9, AGR2, RAB35, CAMK2G, CLOCK, DOLPP1, TCF7L1, COPS4, CNNM4, CCP110, VDAC3, CHST5, LARP7, TENT4A, PSMB1, ZNF75D, MAP3K4, AIP,
AMD1, ATP8B1, RGS11, DENND1C, CDC40, BET1L, ZNF81, BBS7, TBC1D10B, SMAD1, PAM, DCAF16, HS6ST1, ZDHHC3, BRD3, RAF1, HGFAC, CAMKK2, AKAP17A, ADK, SNRPF, DDHD2, TESK1, MRPL18, KCNE4,
RNF34, LSM6, PXMP2, KAT8, SRP72, RESF1, MOS, MANF, SEC24B, HMGB3P1, FBXW2, BAD, NRL, SPARCL1, FCHSD2, SEC24D, IFT70A, PRSS53, MEAK7, PIERCE1, LETM1, SEC13, TBC1D13, TSPAN5, RPL13P5,
NAA35, ARPC5L, CDCP1, DLG5, PIK3R2, GBX1, RASSF4, SOD2, GPR39, LIN37, CASP6, PCGF2, SPIB, BLTP3B, DNAJC6, UBC, SNTA1, PARP12, DNM1L, BRPF1, TBPL1, ZNF668, CA5B, ABCC1, CCDC92,
ACRV1, BLTP1, FAM120A, FAM186A, BTNL8, DAGLA, GCNT3, PTPN21, CLEC4E, SHH, FOXL2, JMJD1C, DRAP1, CEP43, PCSK1N, SNX3, ZDHHC17, NUTF2, HERC4, ORC3, NISCH, MICU1, PLA2G5, RAD51D, HKDC1,
IDO1, FILIP1L, HSPA5, KRT1, ANAPC2, PRPF4, POLR2B, ASMTL, ELP4, SLC35G2, MYO1C, DAPP1, RBM6, MRPL22, ING2, ZFC3H1, CELSR3, TCTN2, ARFIP2, PRDX1, STEAP3, ELAVL2, EXOSC9, ZNF292, NUDT9,
TATDN2, ZNF571, STX2, CBX5, TSPAN12, ALCAM, MCMBP, GMEB2, PDS5A, HMGB3, ARHGAP1, SF3B5, GOLGA1, NUS1P3, MANEA, MSMO1, MYOZ3, NUP37, FPR3, DYNLT1, HSPA1L, TRIP13, RIGI, RABGAP1, SMCP,
IQSEC1, RAI1, CISD1, CBX1, CNOT6, FLNB, WTAP, ENTPD7, IL15RA, BMPR1A, FSCN1, PSMD9, TCAF1, BIN1, RWDD1, PRKCI, TTPA, METAP1, NELFB, MYL6, ELF4, CNN2, UBAC1, DNAJC24, MATN2,
GZMK, RAB14, CRY2, NSD2, TLR1, RANBP6, SORCS3, KLK7, IRAG2, HSD17B1, SMA4, NFATC2IP, PGAM1, SPTLC1, TIAL1, OASL, SAR1A, PGGT1B, VCP, LAMTOR3, FSHB, WAPL, ZNF3, CRHBP, SAP30L,
ANXA7, ZNF33B, JMJD6, KAT6B, FAM168A, SMNDC1, WDR82, RUNX1, ATP2B1, TUBB4B, RASA4, SEC24C, OTUD4, NOX4, HEMK2, ZFP30, SYT1, TSEN2, ARL3, TSC1, CDK14, TUBA1C, PAWR, FUT8, MACO1,
ZCCHC4, NREP, TFDP3, NRDE2, PTGFR, HBS1L, FERMT1, RAN, PYGM, SEMA3A, RBPJ, LRFN3, DGCR8, GLRX3, DCUN1D4, PTPRN2, ITGB1BP2, CNGA1, KRT34, FAM169A, TUBA4A, RAB11FIP5, IL17RB, ADAM12, ATG5,
PSMD5, CENPC, PDZD2, FAM149B1, TLN2, VCL, JHY, PHF2, YTHDC1, JADE1, PPP1R12A, DDX23, SNTG2, KLK11, BAG3, LEPR, EFNA4, GLRB, ARHGAP17, TIMP4, GAS2L1, TTI2, TNIP2, UIMC1, MARCHF5,
TRIM8, TTC9, ZNF701, RPS24, SH2B2, IPPK, SLC10A3, DRC9, SMC5, ANAPC15, DOC2A, FGFR1, LSM14B, SEC22A, LSM1, INSIG2, ADAMTS5, AGXT, RIC3, CEP250, TUBA3C, DAO, SERTAD3, CDKL3, KIF3B,
DBN1, LTA4H, PRKCA, LRCH1, SEPHS1, KLK10, ERMAP, DACH1, KDM2A, NAA40, PRR16, ZNF550, GLT8D1, COL4A6, RAB33B, CUL2, PEX3, RAPSN, DNAH2, NUP43, TUBB3, SCAPER, ACTR6, SBNO1, ID1,
ELF2, VAV1, WDR44, TSPYL1, POM121L9P, RSU1, MFAP4, TXNDC15, NEB, MAN2A1, KIR3DL3, PACRG, PDCL, SKAP1, CA6, TOR1B, SLC28A2, NPHP1, SDHA, SEC61B, KRT14, INSM1, DDR1-DT, OSR2, MATK,
CPSF6, TAB2, FNBP4, MLN, SAP30, GPC5, TUBA3D, LRP5L, USP15, CMKLR2, YBX2, RNF4, INPP4A, CETN3, AP4E1, HYMAI, FER1L4, GTF2E2, SLC24A2, RPS26, GNPAT, P2RX2, KIFBP, FBXO5, NPY1R,
EFNA1, MAPK9, PCNT, IP6K2, UBE2NL, MED23, TNIP1, MAML1, PDZD8, DENND4C, ID3, AIM2, RASSF1, CYB5A, HSF2, TSBP1, RHCE, CD33, TUT7, DNAJA1, SCRN1, NABP1, MATCAP2, TMEM62, METAP2,
RAD51B, RPL26L1, MIER2, OR2F1, NKX2-2, IFI44L, PTGER2, DGKZ, ZSWIM1, CLIP3, GNG13, CBLIF, EIF4E, TMEM209, TEX13B, ZNF780B, MED31, SLBP, UBAP2, KLHL18, ZFP69B, RTN1, POLD3, TDP1, KCTD9,
DENND4A, TRIM52, TRPM6, CYP26B1, MOGS, ANP32B, KCNG1, CPLANE1, NOX3, AGTR1, UBE2D3, HSD17B6, NHLRC2, ARF5, ZMIZ1, MAEA, PHACTR2, OGFOD2, CDKN2AIP, NCOR2, PAICS, NAP1L3, ADAMTSL2, TM9SF3, KIF20B,
CCL21, SLC38A1, TEC, TTF1, IL15, FAM204A, SLC20A2, CWC25, SGPL1, PRDM10, PPID, TMCC1, GPR176, RPP30, INPP5J, CATSPERG, HCG4B, VPS50, PRKAA2, NR2C1, B4GALNT1, SEC24A, DIABLO, RPA3, MTHFD2L,
CROCC, IFIT5, NUDT6, S100A14, MATN3, UPK1A, DENND3, KLRB1, FPGS, PRKAG2, LINC03124, PID1, MCPH1, GADD45B, NT5C2, SELENOP, STK11, NPIPB3, KATNA1, MYL4, DDX21, PPA2, IKBKB, MED24, GPATCH2L,
PALLD, RGR, MAP3K7, HPX, TANC2, CYP2C18, RAB3B, LMO7, GFI1, CRACDL, SMTN, MLLT3, ECE1, PDE1A, NUP42, PRB4, CORO2A, FAM171A1, SLC19A3, CCNG2, MYO7B, NME7, ENTPD4, SFPQ, ITSN1,
GIP, RUFY1, FFAR2, STAT4, BEND5, TNFAIP8, MAP9, ZNF235, NXF3, MIP, ELOVL4, SOX3, RXRA, TDRKH, LRRC3, FBXW12, MYOM2, SHOC2, C2orf68, CHRNA6, RIC8A, RPL5, GAK, SLC25A37, POMT1,
CASP8AP2, IL37, ITGB1, EPX, BTC, CDS1, AFAP1, RGS3, TTTY2, HOXD11, GFPT2, NUDT2, FBXO3, STK38, NDUFC1, PPP1R14B, RTEL1, NRBF2, ETFDH, CRAT, CEP290, TRPC1, CD151, MMP13, TMC5,
EXOC3, GRAMD1C, MCM10, GPR17, SIRT4, ARL15, TUBA1B, VAMP2, AP1G1, PPP3CC, RCAN2, HTR1D, RPL34, MICOS10P1, ALOX12, CAMK1D, THNSL1, ACO1, CDK2AP2, VPS37A, ZNF574, ID2B, IARS1, RLIG1, RPGRIP1L,
PLLP, NCKIPSD, HOPX, PDLIM7, STK17B, MARK4, CRKL, CCNC, RFK, ADRB1, SLC12A8, PRSS16, FUBP1, OTULINL, CRIM1, REEP4, ZNF141, SLC35E1, CDC23, TMED2, CUL1, CACNG4, CASP7, ASF1A, NFKBIA,
UBXN7, DGKD, RPH3AL, SPAM1, TRIM14, HAND2-AS1, PITX1, ADGRG2, YWHAQ, LMAN2L, PAXBP1, PHLPP2, DEPDC5, SPIN1, TRMT11, TMEM94, TACR3, MMP28, KRT7, IL12A, PPFIA4, BAG4, SFTPA2, BUB3, SHLD2,
BBS10, C8G, COA1
